Organism: Homo sapiens
Source: Enrichr library PFOCR Pathways 2023
Set type: genes read from a pathway figure of a published paper
Resource: https://pfocr.wikipathways.org/

Genes (10):
- CA9 (carbonic anhydrase 9)
- CAR9
- CPT1A (carnitine palmitoyltransferase 1A)
- FASN (fatty acid synthase)
- HK1 (hexokinase 1)
- HK2 (hexokinase 2)
- LDHA (lactate dehydrogenase A)
- PDK1 (pyruvate dehydrogenase kinase 1)
- PGM1 (phosphoglucomutase 1)
- TLK1 (tousled like kinase 1)

Gene set: PMC4718447 F1
Study: PMC4718447
